Organism: Homo sapiens
Source: Enrichr library COVID-19 Related Gene Sets 2021
Set type: gene sets from coronavirus studies: infection signatures, host interactors and screen hits
Resource: https://maayanlab.cloud/covid19/

Genes (489):
ABHD4, ABI1, ABTB1, ACAA2, ACE2, ACSF2, ADGRL3, AGMO, AGT, AJUBA, AKR1B1, AKR1B10, AKR1C3, ALDH16A1, AMACR, AMDHD2, AMOT, ANKRD2, ANKZF1, ANXA8, ANXA8L1, AP1AR, AP1G2, AP5Z1, APAF1,
APBB1, APOBEC3C, APOE, APOL2, APP, ARHGAP24, ARHGAP30, ARHGAP4, ARHGDIB, ARID5B, ARL14, ARL2, ARPC5, ARPP19, ASAH1, ASPM, ATF2, ATOSA, ATP13A4, ATP6V0E1, BAAT, BAD, BBS1, BCKDHA, BCKDHB,
BCL6, BEX3, BMF, BNIP3L, BRCA2, BRD8, BTG1, C1QTNF6, C1S, CA11, CACNG4, CALCOCO1, CAPG, CAPS, CAPZB, CASZ1, CAV1, CBLB, CCDC34, CCDC8, CCDC80, CCDC85A, CCNG1, CCT6B, CD164,
CDKL5, CDKN1C, CDKN2A, CDT1, CECR2, CENPE, CENPF, CENPQ, CES3, CFAP52, CFB, CHCHD10, CIRSR, CITED2, CLDN10, CLEC18A, CLSTN3, COMMD1, COMMD4, COPE, CORO1B, COX5B, COX6A1, CREBL2, CREBRF,
CREBZF, CRIP2, CRYZ, CSN3, CTAGE8, CUEDC2, CXXC4, CYBA, CYP1A1, CYP1B1, CYP2C18, CYSTM1, DAAM1, DAPK1, DCUN1D1, DCXR, DDAH2, DHRS1, DIRAS3, DLGAP3, DNAAF19, DPY19L4, DPY30, DSC2, DTNBP1,
DUSP23, EID1, EIF4EBP1, ELF3, ENAM, ENSA, ERBB3, EYA1, FAM151B, FAM171B, FAM180B, FAT4, FAXC, FCGRT, FGF12, FGFR2, FIBCD1, FILIP1L, FKBP3, FKBP8, FLOT1, FOXD4, FXYD2, FXYD3, FZD2,
GBA1, GBP2, GBX2, GCNT4, GGT1, GHDC, GIGYF1, GJA9, GJB1, GLUL, GMCL1, GMNN, GOLPH3L, GPC4, GPRIN2, GPX2, GRB7, GRINA, HBP1, HDAC5, HDAC9, HECA, HERC6, HHLA2, HIP1R,
HLA-A, HLA-B, HLA-C, HLA-DMA, HLA-DMB, HLA-DQB1, HLA-DRB1, HLA-E, HLA-F, HMGB2, HOXB4, HSPB1, HSPBP1, IFI35, IFI6, IFITM1, IFITM2, IKZF2, ING4, INMT, IQCK, IRS2, ISG15, ISY1-RAB43, ITM2A,
ITM2C, JOSD2, JSRP1, JUND, KIF12, KIFC1, KLHDC3, KLHL24, KLHL3, KLHL32, KYAT3, LAMB2, LAMTOR5, LAPTM4A, LGALS1, LGALS9, LGMN, LGR4, LILRA6, LMAN2, LMO4, LNX1, LRRIQ1, LRRN3, LYZ,
MACROD1, MAF1, MAGT1, MAML2, MAP1LC3A, MARCKS, MARCKSL1, MAT2B, MB, MBD3, MBNL1, MBNL2, MCM2, MDK, MEF2C, MEX3B, MFAP2, MGAM2, MIB2, MIEN1, MIF, MIS18BP1, MITF, MME, MMP7,
MNS1, MPC2, MS4A6A, MSMO1, MSRB1, MTHFS, MTUS1, MUC20, MUC3A, MX1, MXD4, MYO1F, MZT2B, NAA38, NAA50, NAGK, NAPRT, NBL1, NBR1, NCOA2, NDC80, NDRG1, NDUFA13, NDUFA2, NDUFA5,
NDUFA7, NDUFB7, NDUFC2, NDUFS7, NECAB1, NEDD8, NEXN, NFATC4, NOSIP, NPIPA7, NPY1R, NR1H2, NTN4, NUMA1, NUSAP1, NYNRIN, OAS1, ONECUT1, OS9, OTUD1, OVGP1, PALMD, PARP14, PBX1, PBXIP1,
PCDHGB6, PCMTD1, PCSK5, PDE5A, PDK4, PDZK1IP1, PET100, PEX13, PGAP3, PGM2L1, PGRMC1, PGRMC2, PHB1, PHLDA3, PIGQ, PIGR, PIK3IP1, PIN1, PKDCC, PLCXD3, PLSCR4, PMM1, PNRC1, POLD1, PPAN-P2RY11,
PRDX3, PRR15L, PRR16, PRRG2, PRSS33, PSAP, PSMB9, PSMD10, PTGFR, PTMS, PTPRR, RAB10, RAB18, RAB27B, RAB40B, RABAC1, RABGAP1L, RAD9A, RAMP1, RARB, RB1CC1, RBBP8NL, RCAN3, RHOU, RIDA,
RNASE1, RNASEK, RNF181, RNF5, RNFT2, ROGDI, ROMO1, RPL41, RTN4, RTP4, RUMY1, S100A11, SAA1, SAT1, SCAMP3, SCIN, SCOC, SDR39U1, SEMA6A, SERF2, SERINC1, SERINC5, SERP1, SERPING1, SESN3,
SFTA2, SGPP1, SH3BGRL, SH3GLB2, SHANK1, SHISA5, SIL1, SKIDA1, SLC17A4, SLC25A40, SLC2A12, SLC38A2, SLC44A4, SLX1A, SMAD6, SMIM11B, SMIM22, SNRPD2, SNRPE, SNX3, SORBS2, SOX4, SPAG16, SPDYE2, SPP1,
SPSB3, SRGAP2, SRP14, SRP9, STAG2, STAG3, STARD10, STAT2, STMN1, SULT1A4, SYT15, SYT16, SZRD1, TAPBPL, TCEAL1, TCN1, TCP11L2, TECR, TES, TFDP2, THAP2, TJAP1, TK1, TM4SF4, TMA7,
TMBIM6, TMED9, TMEM132A, TMEM139, TMEM42, TMEM47, TMEM59, TMEM60, TMSB10, TMSB4X, TNFRSF11B, TNFSF10, TNS3, TOM1, TP53INP1, TPD52, TPPP3, TRAK1, TRAM1, TRAPPC3L, TREM1, TREX1, TRIM31, TTYH3, TUBA1A,
UBB, UBD, UBE2A, UBE2D1, UBE2D3, UBQLN2, UGT1A3, UGT2B15, ULBP2, UNC45A, UNKL, USP5, VAMP8, VAV3, VPS28, VTCN1, WBP1, WBP2, WDR18, WDR54, WFDC2, YIPF2, YPEL3, YPEL5, ZACN,
ZBTB10, ZBTB20, ZBTB22, ZCCHC18, ZDHHC1, ZFPL1, ZFYVE26, ZMAT2, ZMAT5, ZNF292, ZNF488, ZNF493, ZNF75A, ZNF85

Gene set: 500 genes down-regulated by SARS-CoV-2 in human Calu3 cells at 4h from GSE148729 untreated totalRNA
Study: GSE148729
